# negative regulation of transmembrane receptor protein serine/threonine kinase signaling pathway

Organism: Macaca mulatta
Source: Gene Ontology annotations
Aspect: biological process
Evidence codes: IEA electronic annotation

Any process that decreases the rate, frequency, or extent of the series of molecular signals generated as a consequence of a transmembrane receptor serine/threonine kinase binding to its physiological ligand.

Genes annotated directly (1):
- INTS9 (integrator complex subunit 9): involved in, IEA

Further genes annotated to more specific terms (82):
ACVR1, ADAM17, ADAMTSL2, ASPN, BAMBI, BCL9L, CD109, CER1, CHRD, CHRDL1, CHRDL2, CILP, DACT2, DKK1, DLX1, EID2, EMILIN1, FAM89B, FBN1, FBN2, FKBP1A, FST, FSTL3, GDF15, GDF3,
GPR155, GREM1, GREM2, HIPK2, HTRA3, IGSF1, IL17RD, INHA, INHBA, LDLRAD4, LEMD3, LRP2, MAGI2, NBL1, NKX2-1, NOG, NOTCH1, OVOL2, PDPK1, PIN1, PMEPA1, PPM1A, PRDM16, SIRT1, SKI,
SKIL, SKOR1, SKOR2, SMAD6, SMAD7, SMURF1, SMURF2, SNX6, SORL1, SOST, SOSTDC1, SPART, SPRED1, SPRED2, SPRY1, SPRY2, STRAP, TGFBR3, TMEM53, TNFAIP6, TRIM33, UCMA, USP15, VASN, VEPH1,
VWC2, VWC2L, WFIKKN1, WFIKKN2, WNT1, ZBTB7A, ZNF451

Identifier: GO:0090101
Synonyms: negative regulation of transmembrane receptor protein serine/threonine kinase signalling pathway
Parent terms: is a negative regulation of signal transduction; is a regulation of transmembrane receptor protein serine/threonine kinase signaling pathway
Regulates: negatively regulates cell surface receptor protein serine/threonine kinase signaling pathway
Child terms with annotated genes: negative regulation of transforming growth factor beta receptor signaling pathway (47); negative regulation of BMP signaling pathway (36); negative regulation of activin receptor signaling pathway (15); negative regulation of SMAD protein signal transduction (18)
